Term: ICD10:I279
Species: Homo sapiens
Database: DISEASES (Jensen lab), knowledge channel; confidence from 1 to 5

Genes annotated directly: confidence 5, MedlinePlus (10):
- ACVRL1 (activin A receptor like type 1)
- BMPR1B (bone morphogenetic protein receptor type 1B)
- BMPR2 (bone morphogenetic protein receptor type 2)
- CAV1 (caveolin 1)
- CBLN2 (cerebellin 2 precursor)
- EIF2AK4 (eukaryotic translation initiation factor 2 alpha kinase 4)
- ENG (endoglin)
- KCNA5 (potassium voltage-gated channel subfamily A member 5)
- KCNK3 (potassium two pore domain channel subfamily K member 3)
- SMAD9 (SMAD family member 9)
